Organism: Homo sapiens
Source: Harmonizome dataset NURSA Protein-Protein Interactions
Set type: interacting protein
Association: protein-protein associations by co-occurrence of proteins in complexes recovered using IP-MS
Measurement: protein complex by immuno-precipitation followed by mass spectrometry

Genes (3):
- PIAS2 (protein inhibitor of activated STAT 2)
- TFIP11 (tuftelin interacting protein 11)
- NCAPG (non-SMC condensin I complex subunit G)

Gene set: DDX56
DEAD (Asp-Glu-Ala-Asp) box helicase 56. This gene encodes a member of the DEAD box protein family. DEAD box proteins, characterized by the conserved motif Asp-Glu-Ala-Asp (DEAD), are putative RNA helicases. They are implicated in a number of cellular processes involving alteration of RNA secondary structure such as translation initiation, nuclear and mitochondrial splicing, and ribosome and spliceosome assembly. Based on their distribution patterns, some members of this family are believed to be involved in embryogenesis, spermatogenesis, and cellular growth and division. The protein encoded by this gene shows ATPase activity in the presence of polynucleotides and associates with nucleoplasmic 65S preribosomal particles. This gene may be involved in ribosome synthesis, most likely during assembly of the large 60S ribosomal subunit. Multiple transcript variants encoding different isoforms have been found for this gene. [provided by RefSeq, Mar 2012] (NCBI Entrez Gene Database, 54606)
Link: http://www.ncbi.nlm.nih.gov/gene/54606
